Organism: Homo sapiens
Source: GeneSigDB
Tissue: Brain
Study organism: Human
Platform: affy_HG-U95Av2
Source paper: PMID 12670911, Table31

Genes (18):
- RPL24 (ribosomal protein L24)
- ANGPTL2 (angiopoietin like 2)
- VIM (vimentin)
- LHFPL2 (LHFPL tetraspan subfamily member 2)
- KCNK3 (potassium two pore domain channel subfamily K member 3)
- RHOC (ras homolog family member C)
- RPS13 (ribosomal protein S13)
- MAPK4 (mitogen-activated protein kinase 4)
- EIF3E (eukaryotic translation initiation factor 3 subunit E)
- CD74 (CD74 molecule)
- BCR (BCR activator of RhoGEF and GTPase)
- DDOST (dolichyl-diphosphooligosaccharide--protein glycosyltransferase non-catalytic subunit)
- SH3GLB1 (SH3 domain containing GRB2 like, endophilin B1)
- ABCC8 (ATP binding cassette subfamily C member 8)
- CAP1 (cyclase associated actin cytoskeleton regulatory protein 1)
- DCTD (dCMP deaminase)
- ASIC1 (acid sensing ion channel subunit 1)
- PDE8B (phosphodiesterase 8B)

Signature: Brain_Nutt03_20genes
Table 3. Features of the 20-feature k-NN class prediction model Genes highly correlated with the class distinction of either GBM or AO in the 20-feature k-NN class prediction model. Affymetrix feature numbers  fold increase in gene expression (GBM > AO; AO > GBM)  accession numbers  and gene identifications are shown. (GBM  glioblastoma; AO  anaplastic oligodendroglioma.)
